Myotonic dystrophy type 1
Homo sapiens, Enrichr library Jensen DISEASES

Set type: genes associated with a disease
Resource: http://diseases.jensenlab.org/

Genes (16):
MTMR1, MYH7B, SIX5, FRG1, TXLNB, HSA-MIR-454-3P, MBNL2, MBNL3, JPH3, ZNF37A, CELF2, CEBPD, HSA-MIR-34B-3P, ATXN10, MBNL1, HSA-MIR-140-3P
